Rotamase A (PPIA)
Therapeutic Target Database, successful target

Gene: PPIA
Synonyms: PPIA; Cyclophilin A; CyPA
Class: Cis-trans-isomerases
EC number: EC 5.2.1.8
Function: Ppiases accelerate the folding of proteins. It catalyzes the cis-trans isomerization of proline imidic peptide bonds in oligopeptides.

Drugs by highest clinical status
Approved: L-Proline (binder)
Investigative: 3-[3-(3-benzyloxy-pyridin-2-yl)-ureido]-benzamide (inhibitor); (3r)-1-Acetyl-3-Methylpiperidine (inhibitor); 7-AMINO-4-METHYL-CHROMEN-2-ONE (inhibitor); 1-(3-benzyloxy-pyridin-2-yl)-3-phenyl-urea (inhibitor); Ethyl Oxo(Piperidin-1-Yl)Acetate (inhibitor); 4-[3-(3-benzyloxy-pyridin-2-yl)-ureido]-benzamide (inhibitor)
